# positive regulation of ceramide biosynthetic process

Organism: Caenorhabditis elegans
Source: Gene Ontology annotations
Aspect: biological process
Evidence codes: IBA biological aspect of ancestor

Any process that activates or increases the frequency, rate or extent of ceramide biosynthetic process.

Genes annotated directly (2):
- C45B2.6 (phospholipase A2): involved in, IBA
- ipla-7 (PNPLA domain-containing protein): involved in, IBA

Identifier: GO:2000304
Synonyms: positive regulation of ceramide anabolism; positive regulation of ceramide biosynthesis; positive regulation of ceramide formation; positive regulation of ceramide synthesis
Parent terms: is a positive regulation of sphingolipid biosynthetic process; is a regulation of ceramide biosynthetic process
Regulates: positively regulates ceramide biosynthetic process
